Organism: Rattus norvegicus
Source: miEAA, GO Annotations indirect mature

microRNAs (1):
- rno-miR-9a-5p

microRNA set: neuropeptide Y receptor activity (GO:0004983)
